Organism: Homo sapiens
Source: miEAA, NPInter mature

microRNAs (151):
hsa-miR-302a-3p, hsa-miR-197-3p, hsa-miR-525-3p, hsa-miR-518a-3p, hsa-miR-518c-3p, hsa-miR-30b-3p, hsa-miR-4266, hsa-miR-302b-3p, hsa-miR-922, hsa-miR-1537-3p, hsa-miR-587, hsa-miR-1245a, hsa-miR-3119, hsa-miR-7-1-3p, hsa-miR-433-3p, hsa-miR-26b-3p, hsa-miR-4311, hsa-miR-654-3p, hsa-miR-541-3p, hsa-miR-625-3p, hsa-miR-1258, hsa-miR-2115-3p, hsa-miR-30c-1-3p, hsa-miR-570-3p, hsa-miR-122-3p,
hsa-miR-22-3p, hsa-miR-3140-3p, hsa-miR-135b-3p, hsa-miR-1236-3p, hsa-miR-520b-3p, hsa-miR-518f-3p, hsa-miR-1276, hsa-miR-3180-3p, hsa-miR-4259, hsa-miR-135a-5p, hsa-miR-613, hsa-miR-942-5p, hsa-miR-4329, hsa-miR-3144-3p, hsa-miR-671-3p, hsa-miR-1260a, hsa-miR-498-5p, hsa-miR-598-3p, hsa-miR-449b-3p, hsa-miR-3121-3p, hsa-miR-302c-3p, hsa-miR-548i, hsa-miR-552-3p, hsa-miR-30e-3p, hsa-miR-548t-5p,
hsa-miR-374b-3p, hsa-miR-491-3p, hsa-miR-1278, hsa-miR-1299, hsa-miR-1305, hsa-miR-1-3p, hsa-miR-4273, hsa-miR-4323, hsa-miR-29b-2-5p, hsa-miR-183-3p, hsa-miR-330-3p, hsa-miR-1265, hsa-miR-149-3p, hsa-miR-147a, hsa-miR-4317, hsa-miR-338-3p, hsa-miR-1297, hsa-miR-298, hsa-miR-548f-3p, hsa-miR-600, hsa-miR-1260b, hsa-miR-185-3p, hsa-miR-188-3p, hsa-miR-27a-3p, hsa-miR-520c-3p,
hsa-miR-32-3p, hsa-miR-548o-3p, hsa-miR-517-5p, hsa-miR-452-3p, hsa-miR-518e-3p, hsa-miR-302d-3p, hsa-miR-520a-3p, hsa-miR-4326, hsa-miR-489-3p, hsa-miR-518d-3p, hsa-miR-302e, hsa-miR-4291, hsa-miR-3150a-3p, hsa-miR-141-3p, hsa-miR-214-3p, hsa-miR-153-3p, hsa-miR-324-3p, hsa-miR-205-3p, hsa-miR-33b-3p, hsa-miR-543, hsa-miR-182-3p, hsa-miR-520d-3p, hsa-miR-564, hsa-miR-4282, hsa-miR-637,
hsa-miR-130b-3p, hsa-miR-7-2-3p, hsa-miR-761, hsa-miR-657, hsa-miR-448, hsa-miR-1248, hsa-miR-373-3p, hsa-miR-1306-3p, hsa-miR-4263, hsa-miR-374a-3p, hsa-miR-363-3p, hsa-miR-520e-3p, hsa-miR-410-3p, hsa-miR-4330, hsa-miR-595, hsa-miR-505-3p, hsa-miR-27b-3p, hsa-miR-451a, hsa-miR-15a-3p, hsa-miR-145-3p, hsa-miR-567, hsa-miR-665, hsa-miR-361-3p, hsa-miR-33a-3p, hsa-miR-488-3p,
hsa-miR-30a-3p, hsa-miR-641, hsa-miR-1183, hsa-miR-155-3p, hsa-miR-21-3p, hsa-miR-548e-3p, hsa-miR-1913, hsa-miR-586, hsa-miR-548k, hsa-miR-30d-3p, hsa-miR-544a, hsa-miR-372-3p, hsa-miR-518b, hsa-miR-181d-5p, hsa-miR-335-3p, hsa-miR-20b-3p, hsa-miR-146a-3p, hsa-miR-206, hsa-miR-548a-3p, hsa-miR-656-3p, hsa-miR-508-3p, hsa-miR-3130-3p, hsa-miR-769-3p, hsa-miR-26a-2-3p, hsa-miR-299-3p,
hsa-miR-2276-3p

microRNA set: MOBP
